Organism: Homo sapiens
Source: DGIdb

Targets (9):
- TGFBR1 (transforming growth factor beta receptor 1): inhibitor; GuideToPharmacology
- CYP2C19 (cytochrome P450 family 2 subfamily C member 19): DTC
- CYP3A4 (cytochrome P450 family 3 subfamily A member 4): DTC
- MSTN (myostatin): DTC
- PRKD3 (protein kinase D3): DTC
- ACVR1C (activin A receptor type 1C): inhibitor; GuideToPharmacology
- CSNK1A1 (casein kinase 1 alpha 1): DTC
- CYP2D6 (cytochrome P450 family 2 subfamily D member 6 (gene/pseudogene)): DTC
- HSD17B10 (hydroxysteroid 17-beta dehydrogenase 10): DTC

Compound: SB-431542
